# SEM

Organism: Homo sapiens
Source: Harmonizome dataset DepMap CRISPR Gene Dependency
Set type: cell line
Association: gene-cell line associations by sensitivity of cell line to gene knockdown
Measurement: relative cell proliferation

Genes (469):
LPAR5, FAM43B, FLT3, CALML5, DSP, HMGCL, PLEKHG6, C2, AGPS, CYP1A1, SLC35G6, CDKN2D, BBC3, MCAM, KRT75, EEIG2, JMJD1C, MYOM1, PCDHGA7, IGLL5, DSPP, ATXN1L, ID3, DCTD, C11orf71,
TBC1D21, MIER2, PDX1, SRXN1, ANGPTL4, BCL2, DPEP2, ZNF629, TAF7L, GABRA5, H2AC1, CHST6, CDA, GGT5, RBFOX1, FBLN5, KLHL40, TRAK1, CTRB1, AUH, REC114, MMP19, MEF2C, HDHD3, FAM234A,
CCDC47, NFATC3, OR2T8, MTNR1B, TIGIT, PHF20, TRAF3, TREX1, PPARA, KCNC1, AJM1, TMEM239, EBF1, SLC5A3, EMC8, PTPRN2, PSAT1, NCLN, FREM3, SLC35G3, NTNG2, SPMAP2, ALAS1, SLC6A2, MESP2,
ADAM10, ATP6V0A2, STMN1, YIPF2, FANCC, TPK1, IMPDH1, EXTL1, HLA-C, STEAP3, DACT3, SNX19, PKDCC, PPP3R1, PERP, BARHL1, MASP1, ADARB1, IRF2, NOTO, ZNF862, AGBL1, PAX5, CD109, NR2E1,
NEUROG3, FLVCR1, TMEM247, EFCC1, GJD2, OR2C1, PDCD10, SYCE3, WNT10B, SCARA3, CD3G, TKFC, GSTM3, SHD, ELOVL1, FAM161B, MAN1C1, GNG5, UQCC2, TPRX1, PAK5, SULT2B1, ZNF174, PITX3, ARFGEF3,
GRIPAP1, FAM167A, DLX3, SBK2, RBM34, MAP3K20, TRIM40, MPHOSPH6, HIF1AN, ATRX, FAR1, RITA1, NUBPL, MAD1L1, MED13L, TSPYL6, PPM1K, LBX1, SYT5, STRADA, UBE2T, MID2, SEPTIN14, STMN4, C12orf56,
MECR, IGDCC4, BCL11A, SUCLA2, SIK1, PRAMEF12, ZNF280A, GLDN, SPAG4, KPNA4, RNF224, CSK, TTLL4, SLC2A10, COQ6, H3C3, TLE2, FANCL, UQCC1, GLI3, RNASEH2B, GAB2, SPEN, MYOZ2, KIAA0319,
FLVCR2, SPATA22, FANCE, PRKCZ, KRTAP10-1, ADGRB2, WNT1, CACNA1H, TM4SF1, FRG2B, FANCF, CPE, GIPC2, TCL1B, DOCK6, NPHS1, ATP2A1, C2orf78, GNB3, CXorf58, LOXL3, PIK3CD, MARCHF6, RER1, SCN4A,
MASP2, MFSD2A, CRX, ZBTB7C, SLC25A20, BHLHE23, PER2, CES4A, BRD1, ATP1B4, FANCI, VPS37C, HMBS, GPATCH8, PROSER2, PEX7, WDR44, C18orf32, OR52E2, EVPLL, SORBS3, ZFYVE28, WDR20, MYB, KLK5,
LGALS14, BRIP1, TTC7A, REXO4, LEFTY1, ZNF442, FANCA, CACNA1E, CRABP1, MEIS3, XAGE5, OR51Q1, MT1A, TNNT2, SLC25A2, DLGAP3, SPDYE4, ARHGAP45, CCR5, SMARCC1, MSANTD1, APCS, SYT8, COQ5, PRAMEF20,
DEFA4, ACTA1, DNAH2, RHPN2, PAN3, SMARCD1, SIGLEC6, RBM12, RSPO1, MED23, ADAT1, H3-3B, AZGP1, SLX9, CUEDC1, GZMH, DPF1, ECT2L, PPCS, BOLA3, RUNX1, IQCF3, UNC13D, CD300LB, THAP3,
H4C7, STMN3, SYCN, RAMP2, UQCC3, NPNT, RNF222, SLC25A19, BTNL8, PAEP, PDK3, DAXX, DNAJB11, FRAT1, MTG1, FBXL2, CCND3, PSIP1, SMS, OR10H2, NDUFS7, USP1, MBNL1, SGCE, UAP1,
SNED1, KCNA7, RBM15, ACP3, IRX4, ZNF366, SLC25A1, ZNF414, CARS2, RBFA, GNA15, TYMP, AK2, ACAD9, NIM1K, TECR, ZEB2, PEX19, BRMS1, MRPL22, CHST3, CTBP2, CBFB, SS18, WDR88,
GJA10, ARMCX6, EXOC2, ASNSD1, MERTK, IL40, OTUD7A, SLC20A1, ZNF3, STXBP5L, CYP4F2, DTX3, SETD2, FKBP8, FOXC2, TRARG1, SH3YL1, GCSH, PIRT, GIGYF2, MINK1, RABL2A, ZNF283, KRT6A, TMEM51,
COQ7, TRIP6, NDUFB2, EED, CHCHD3, ABHD11, ZNF705B, CLK2, FOXD3, LIG1, AP3B2, CDC25A, KCNH4, GAA, NDUFAF7, RNF5, TESK1, HOMER2, PHRF1, PPP1R1A, SLC25A29, NDUFS3, ZNF528, GOT2, FAM110D,
HOXD12, LIPK, ZNF592, GALNT18, TRAPPC6B, H3C7, B3GNT8, DDX19B, PKLR, OR10G9, OR10A4, KRTAP10-3, NMNAT1, ZCCHC13, ITPRID2, SMURF1, CEP85, KRABD1, NECTIN4, FKBP1A, NUDT1, STRIP1, CAB39, DLD, PRLHR,
ALAD, CCDC166, DUXA, MRPS17, BMPR1A, HELZ2, CFB, AIF1L, RRAD, ZBTB7A, KCNH6, IL31, TMEM139, CEP55, CCDC106, MTIF3, FNDC10, SHC2, PGP, AP1M1, EPHA8, RFWD3, TNP2, C1QTNF1, ATP1B3,
TBXT, IGF2BP2, ZSWIM4, SHMT2, FTCD, SH3BP4, KAT7, CCL5, CRTAC1, FOXO3, PLIN3, EFNB3, KLHL34, FASTKD5, FANK1, SEMA3F, CCNA1, SPARC, DARS2, LAD1, RAB5IF, CHRM3, GPC3, RTBDN, EPHA10,
DRG1, TTC33, FANCD2, COG2, ACTRT2, CRYGA, KMT2A, RBM15B, KDSR, PCYT2, ZFP37, ZKSCAN5, IREB2, TARM1, PPM1M, VPS8, DHODH, KRTAP10-11, KGD4

Link: https://depmap.org/portal/cell_line/ACH-000782
